microRNA set: negative regulation of cell differentiation
Species: Homo sapiens
Database: miEAA, miRPathDB GO Biological process mature

microRNAs (81):
- hsa-let-7a-3p
- hsa-miR-1-3p
- hsa-miR-101-3p
- hsa-miR-106a-5p
- hsa-miR-1179
- hsa-miR-1181
- hsa-miR-1185-1-3p
- hsa-miR-1185-2-3p
- hsa-miR-124-3p
- hsa-miR-125a-5p
- hsa-miR-125b-5p
- hsa-miR-126-3p
- hsa-miR-127-3p
- hsa-miR-128-1-5p
- hsa-miR-128-2-5p
- hsa-miR-130a-3p
- hsa-miR-133b
- hsa-miR-138-5p
- hsa-miR-140-5p
- hsa-miR-143-3p
- hsa-miR-144-3p
- hsa-miR-145-5p
- hsa-miR-146a-5p
- hsa-miR-148a-3p
- hsa-miR-152-3p
- hsa-miR-153-3p
- hsa-miR-155-3p
- hsa-miR-155-5p
- hsa-miR-181a-5p
- hsa-miR-181c-5p
- hsa-miR-182-5p
- hsa-miR-184
- hsa-miR-187-3p
- hsa-miR-18a-5p
- hsa-miR-193a-3p
- hsa-miR-196b-5p
- hsa-miR-199a-5p
- hsa-miR-19a-3p
- hsa-miR-200a-3p
- hsa-miR-200b-3p
- hsa-miR-200c-3p
- hsa-miR-203a-3p
- hsa-miR-204-5p
- hsa-miR-205-5p
- hsa-miR-206
- hsa-miR-21-5p
- hsa-miR-214-3p
- hsa-miR-218-5p
- hsa-miR-22-3p
- hsa-miR-221-3p
- hsa-miR-223-3p
- hsa-miR-26a-5p
- hsa-miR-27a-3p
- hsa-miR-29a-3p
- hsa-miR-29b-3p
- hsa-miR-29c-3p
- hsa-miR-33b-5p
- hsa-miR-34a-3p
- hsa-miR-34a-5p
- hsa-miR-34c-5p
- hsa-miR-378a-3p
- hsa-miR-422a
- hsa-miR-429
- hsa-miR-4305
- hsa-miR-4467
- hsa-miR-451a
- hsa-miR-452-5p
- hsa-miR-4750-3p
- hsa-miR-487b-3p
- hsa-miR-543
- hsa-miR-574-3p
- hsa-miR-590-5p
- hsa-miR-605-5p
- hsa-miR-625-5p
- hsa-miR-630
- hsa-miR-6716-3p
- hsa-miR-8089
- hsa-miR-892b
- hsa-miR-9-3p
- hsa-miR-9-5p
- hsa-miR-96-5p
